# dystonia 32

Organism: Saccharomyces cerevisiae S288C
Source: Alliance of Genome Resources disease annotations
Evidence codes: IEA electronic annotation

A dystonia characterized by onset of symptoms in adulthood, sustained or intermittent muscle contractions causing abnormal movements or posturing. The disorder is slowly progressive with eventual generalized involvement of the limbs, trunk, neck, and larynx, resulting in dysarthria and dysphagia. Brain imaging may show abnormalities in the basal ganglia that has material basis in homozygous mutation in the VPS11 gene on chromosome 11q23.

Associated genes (1):
- PEP5 (tethering complex subunit PEP5): implicated via orthology, IEA based on VPS11 (Hsa)

Identifier: DOID:0060939
Synonyms: DYT32
Parent terms: is a autosomal recessive disease; is a dystonia
